Organism: Homo sapiens
Source: Harmonizome dataset DISEASES Text-mining Gene-Disease Association Evidence Scores
Set type: disease
Association: gene-disease associations from automated text-mining of biomedical literature
Measurement: association by text-mining

Genes (88):
- ATXN3 (ataxin 3)
- ATN1 (atrophin 1)
- TWNK (twinkle mtDNA helicase)
- PLEKHG4 (pleckstrin homology and RhoGEF domain containing G4)
- JPH3 (junctophilin 3)
- SPTBN2 (spectrin beta, non-erythrocytic 2)
- BAIAP2 (BAR/IMD domain containing adaptor protein 2)
- ATXN2 (ataxin 2)
- TTBK2 (tau tubulin kinase 2)
- TBP (TATA-box binding protein)
- HTT (huntingtin)
- BAIAP2L1 (BAR/IMD domain containing adaptor protein 2 like 1)
- ATXN1 (ataxin 1)
- ATXN7 (ataxin 7)
- AR (androgen receptor)
- AFG3L2 (AFG3 like matrix AAA peptidase subunit 2)
- AFF2 (ALF transcription elongation factor 2)
- BEAN1 (brain expressed associated with NEDD4 1)
- PDYN (prodynorphin)
- PPP2R2B (protein phosphatase 2 regulatory subunit Bbeta)
- ATXN10 (ataxin 10)
- TMEM185A (transmembrane protein 185A)
- CACNA1A (calcium voltage-gated channel subunit alpha1 A)
- RERE (arginine-glutamic acid dipeptide repeats)
- FGF14 (fibroblast growth factor 14)
- LMTK1 (lemur tail kinase 1)
- TLE2 (TLE family member 2, transcriptional corepressor)
- NCOA3 (nuclear receptor coactivator 3)
- TTPA (alpha tocopherol transfer protein)
- CREB1 (cAMP responsive element binding protein 1)
- PML (PML nuclear body scaffold)
- OLFM1 (olfactomedin 1)
- NR2E1 (nuclear receptor subfamily 2 group E member 1)
- KCNN3 (potassium calcium-activated channel subfamily N member 3)
- CREBBP (CREB binding lysine acetyltransferase)
- TGM6 (transglutaminase 6)
- KCNA6 (potassium voltage-gated channel subfamily A member 6)
- SRSF9 (serine and arginine rich splicing factor 9)
- WWP2 (WW domain containing E3 ubiquitin protein ligase 2)
- NBR1 (NBR1 autophagy cargo receptor)
- CNTNAP1 (contactin associated protein 1)
- WWP1 (WW domain containing E3 ubiquitin protein ligase 1)
- ADGRB1 (adhesion G protein-coupled receptor B1)
- POLG (DNA polymerase gamma, catalytic subunit)
- SACS (sacsin molecular chaperone)
- PRNP (prion protein (Kanno blood group))
- PRKCG (protein kinase C gamma)
- DNAJB1 (DnaJ heat shock protein family (Hsp40) member B1)
- VPS13A (vacuolar protein sorting 13 homolog A)
- SUMO1 (small ubiquitin like modifier 1)
- FMR1 (fragile X messenger ribonucleoprotein 1)
- FXN (frataxin)
- PTER (phosphotriesterase related)
- SERPINA3 (serpin family A member 3)
- CSTB (cystatin B)
- GUK1 (guanylate kinase 1)
- CTNND2 (catenin delta 2)
- POU3F2 (POU class 3 homeobox 2)
- ZFY (zinc finger protein Y-linked)
- SUMF1 (sulfatase modifying factor 1)
- NKX2-1 (NK2 homeobox 1)
- CLN5 (CLN5 lysosomal BMP synthase)
- TAF8 (TATA-box binding protein associated factor 8)
- SLC5A5 (solute carrier family 5 member 5)
- ELF3 (E74 like ETS transcription factor 3)
- GAPDH (glyceraldehyde-3-phosphate dehydrogenase)
- KCNA5 (potassium voltage-gated channel subfamily A member 5)
- CALB1 (calbindin 1)
- TPP1 (tripeptidyl peptidase 1)
- NEDD4 (NEDD4 E3 ubiquitin protein ligase)
- ITPR1 (inositol 1,4,5-trisphosphate receptor type 1)
- NR2E3 (nuclear receptor subfamily 2 group E member 3)
- SEPTIN5 (septin 5)
- GREM2 (gremlin 2, DAN family BMP antagonist)
- NCOR1 (nuclear receptor corepressor 1)
- KCNA1 (potassium voltage-gated channel subfamily A member 1)
- SSX1 (SSX family member 1)
- PORCN (porcupine O-acyltransferase)
- EPM2A (EPM2A glucan phosphatase, laforin)
- PRKN (parkin RBR E3 ubiquitin protein ligase)
- HSPA4 (heat shock protein family A (Hsp70) member 4)
- UBE2S (ubiquitin conjugating enzyme E2 S)
- RUNX1T1 (RUNX1 partner transcriptional co-repressor 1)
- NONO (non-POU domain containing octamer binding)
- SLC1A3 (solute carrier family 1 member 3)
- EIF3A (eukaryotic translation initiation factor 3 subunit A)
- NDUFB11 (NADH:ubiquinone oxidoreductase subunit B11)
- GYPE (glycophorin E (MNS blood group))

Gene list: dentatorubral-pallidoluysian atrophy
A spinocerebellar degeneration that has_material_basis_in expansion of CAG triplet repeats (glutamine) encoding a polyglutamine tract in the atrophin-1 protein. (Human Disease Ontology, DOID_0060162)
